# Carcinoma, Oral

Organism: Homo sapiens
Source: miEAA, HMDD precursor

microRNAs (32):
- hsa-mir-127
- hsa-mir-596
- hsa-mir-7-3
- hsa-mir-373
- hsa-mir-7-1
- hsa-mir-10b
- hsa-mir-141
- hsa-mir-7-2
- hsa-mir-99a
- hsa-mir-125b-1
- hsa-mir-137
- hsa-mir-31
- hsa-mir-211
- hsa-mir-542
- hsa-mir-372
- hsa-mir-203a
- hsa-mir-200a
- hsa-mir-200c
- hsa-mir-205
- hsa-mir-27b
- hsa-mir-21
- hsa-let-7b
- hsa-mir-375
- hsa-mir-27a
- hsa-mir-146a
- hsa-mir-126
- hsa-mir-214
- hsa-mir-145
- hsa-mir-34a
- hsa-mir-125b-2
- hsa-mir-1269b
- hsa-mir-370
